Organism: Arabidopsis thaliana
Source: Gene Ontology annotations
Aspect: molecular function
Evidence codes: IDA direct assay; IEA electronic annotation

Genes annotated directly (1):
- LDA: enables, IDA PMID:15849301; IEA

GO term: limit dextrinase activity
Catalysis of the hydrolysis of (1,6)-alpha-D-glucosidic linkages in alpha- and beta-limit dextrins of amylopectin and glycogen, and in amylopectin and pullulan.
Identifier: GO:0010303
Parent terms: is a hydrolase activity, hydrolyzing O-glycosyl compounds
